autosomal recessive limb-girdle muscular dystrophy type 2P
Homo sapiens, Rat Genome Database disease ontology annotations

An autosomal recessive limb-girdle muscular dystrophy that has material basis in homozygous mutation in the gene encoding alpha-dystroglycan (DAG1) on chromosome 3p21.

Identifier: DOID:0110293
Synonyms: LGMD2P; MDDGC9; muscular dystrophy-dystroglycanopathy (limb-girdle) type C9; MUSCULAR DYSTROPHY-DYSTROGLYCANOPATHY, LIMB-GIRDLE, DAG1-RELATED; muscular dystrophy, limb-girdle, type 2P
Parent terms: is a autosomal recessive limb-girdle muscular dystrophy; is a muscular dystrophy-dystroglycanopathy; is a intellectual disability
Evidence codes: IAGP association of genotype and phenotype; ISS sequence or structural similarity

Genes annotated directly (1):
- DAG1 (dystroglycan 1): IAGP from ClinVar; IAGP from OMIM; IAGP from ClinVar PMID:10875918; 9 more
